congenital insensitivity to pain with anhidrosis
Mus musculus, Rat Genome Database disease ontology annotations

A hereditary sensory and autonomic neuropathy characterized by insensitivity to pain and anhidrosis that has material basis in homozygous or compound heterozygous mutation in the NTRK1 gene on chromosome 1q23.

Identifier: DOID:0070146
Synonyms: CIPA; congenital pain insensitivity with anhidrosis; congenital sensory neuropathy with anhidrosis; familial dysautonomia type II; hereditary sensory and autonomic neuropathy 4; hereditary sensory and autonomic neuropathy IV
Parent terms: is a hereditary sensory and autonomic neuropathy; is a autosomal recessive disease; is a anhidrosis; is a Congenital Pain Insensitivity
Evidence codes: IAGP association of genotype and phenotype; ISO sequence orthology

Genes annotated directly (1):
- Ntrk1 (neurotrophic tyrosine kinase, receptor, type 1): IAGP from MouseDO; ISO from OMIM; ISO from ClinVar PMID:0233776
